Organism: Candida tropicalis MYA-3404
Source: Gene Ontology annotations
Aspect: cellular component
Evidence codes: IEA electronic annotation

Genes annotated directly (1):
- CTRG_04588 (TFIIH complex kinase subunit): part of, IEA

GO term: transcription factor TFIIH holo complex
A complex that is capable of kinase activity directed towards the C-terminal Domain (CTD) of the largest subunit of RNA polymerase II and is essential for initiation at RNA polymerase II promoters in vitro. It is composed of the core TFIIH complex and the TFIIK complex.
Identifier: GO:0005675
Synonyms: cyclin-dependent protein kinase activating kinase holoenzyme complex; holo TFIIH complex
Parent terms: is a nuclear cyclin-dependent protein kinase holoenzyme complex; is a carboxy-terminal domain protein kinase complex; is a RNA polymerase II transcription regulator complex; part of RNA polymerase II, holoenzyme
